DOHH (Homo sapiens): relations recorded in curated interaction databases

DOHH interacts with BAG3 (BioGRID) [PMID 23824909]; C14orf119 (BioGRID) [PMID 33961781]; EIF4B (BioGRID) [PMID 26344197]; EIF5A (IntAct/BioGRID/HPRD) [PMID 17213197, 26186194, 28514442, 33961781]; EIF5A2 (IntAct/BioGRID) [PMID 26186194, 28514442, 33961781]; FN3KRP (IntAct/BioGRID) [PMID 28514442, 33961781]; IDE (IntAct/BioGRID) [PMID 26186194, 28514442, 33961781]; MTREX (BioGRID) [PMID 26344197]; MTUS2 (BioGRID) [PMID 33961781]; NR2C2 (BioGRID) [PMID 30463901]; PLEKHA4 (BioGRID) [PMID 31091453]; PUS7 (BioGRID) [PMID 26344197]; SCNM1 (IntAct/BioGRID) [PMID 28514442]; STARD7 (IntAct/BioGRID) [PMID 28514442, 33961781]; TOM1 (BioGRID) [PMID 26344197]; TRIM67 (BioGRID) [PMID 36215168]; WEE2-AS1 (BioGRID) [PMID 36168628].